Organism: Drosophila melanogaster
Source: FlyBase gene groups

Members (4):
Phm olf413 CG5235 Tbh

Gene group: Monooxygenases, reduced ascorbate as one donor (OXRPMOA)
Identifier: FBgg0001044
Parent terms: subgroup of Monooxygenases (MOOX)
